GO term: phospholipid efflux
Species: Mus musculus
Database: Gene Ontology annotations
Description: The directed movement of a phospholipid out of a cell or organelle.
Identifier: GO:0033700
Synonyms: phospholipid export
Parent terms: is a phospholipid transport
Aspect: biological process
Evidence codes: IBA biological aspect of ancestor; IDA direct assay; IEA electronic annotation; IMP mutant phenotype; ISO sequence orthology

Genes annotated directly (9):
- Spns1 (SPNS lysolipid transporter 1, lysophospholipid): acts upstream of or within, IMP (has input lysophosphatidylethanolamine; has input lysophosphatidylethanolamine zwitterion) PMID:36161949 | involved in, IBA
- Abca7 (ATP-binding cassette, sub-family A member 7): acts upstream of or within, IDA PMID:15520449 | involved in, IMP PMID:27472885; IBA; IEA; ISO
- Apoa5 (apolipoprotein A-V): involved in, IBA
- Abcc1 (ATP-binding cassette, sub-family C member 1): involved in, ISO; IEA
- Apoe (apolipoprotein E): involved in, IBA; IEA; ISO
- Apoa4 (apolipoprotein A-IV): involved in, IBA; IEA; ISO
- Apoc3 (apolipoprotein C-III): involved in, ISO
- Apoa1 (apolipoprotein A-I): involved in, IBA; IEA; ISO
- Abca1 (ATP-binding cassette, sub-family A member 1): acts upstream of or within, IDA PMID:15520449; IMP (occurs in peritoneal macrophage) PMID:15520449 | involved in, IBA; IEA; ISO

Genes annotated directly: involved in, IEA; ISO (5):
- Abca12 (ATP-binding cassette, sub-family A member 12)
- Abcg1 (ATP binding cassette subfamily G member 1)
- Apoa2 (apolipoprotein A-II)
- Apoc1 (apolipoprotein C-I)
- Apoc2 (apolipoprotein C2)
